Organism: Homo sapiens
Source: DISEASES (Jensen lab), knowledge channel; confidence from 1 to 5

Genes annotated directly: confidence 5, MedlinePlus (4):
- IFT122 (intraflagellar transport 122)
- IFT43 (intraflagellar transport 43)
- WDR19 (WD repeat domain 19)
- WDR35 (WD repeat domain 35)

Term: cranioectodermal dysplasia
A syndrome that is characterized by characterized by sagittal craniosynostosis and facial, ectodermal, and skeletal anomalies.
Identifier: DOID:0050577
Synonyms: Levin syndrome; Sensenbrenner syndrome
Parent terms: is a autosomal recessive disease; is a ectodermal dysplasia; is a craniosynostosis
